MAFB (MAF bZIP transcription factor B)
Homo sapiens, ChEA3 tissue library, adipose

Content: genes co-expressed with the factor in samples of this tissue

Co-expressed genes (300):
CSF1R, MS4A4A, MS4A7, NRROS, IRF5, FPR3, CD209, CD4, CMKLR1, C1QC, SIGLEC1, LILRB5, C2, SLCO2B1, SYK, MYO7A, MRC1, RNASE6, TTYH2, CD86, GNA15, MS4A6A, LRRC25, FERMT3, TNFSF13,
FOLR2, C1QB, FUCA1, CPVL, CCR1, SHTN1, CD84, RENBP, CYBB, C3AR1, PIK3R5, ITGB2, RNASE1, TFEC, NCKAP1L, TNFRSF11A, FCER1G, KCNAB2, PIK3AP1, SLC15A3, C5AR1, OTULINL, GPR183, IGSF21, FCGR2B,
PLBD1, C1QA, CD74, LILRB4, LAPTM5, NPL, TNFSF8, ARRB2, SLC37A2, C1orf162, BTK, IL10RA, VWA5A, GFRA2, ADA2, CTSH, IQGAP2, MKNK1, MSR1, FGD2, FRMD4B, GGTA1P, CD163, MS4A14, CD300C,
HLA-DRA, CYTH4, ZFP36L2, P2RX7, SLAMF8, FCGR2C, PTAFR, PLXDC1, PARVG, ST14, GAS7, ACP5, NCF4, MERTK, DHRS9, MAF, TMEM86A, OXER1, HLA-DPA1, GSN, HLA-DPB1, IL6R, HAVCR2, CLEC10A, CD14,
SLC7A7, WDFY4, PLCB2, PTPRE, VNN1, ITGAM, TM6SF1, CYP27A1, HK3, RCSD1, CTSS, STAB1, MARCHF1, CD180, TASL, IFI30, DOCK2, CILP, SDS, LYVE1, RAB39A, PLEK, CYTH1, LSP1, TNFRSF1B,
PRELP, IRF8, CD163L1, FCGRT, HLA-DMB, HCLS1, TLR7, CD68, EHD4, NLRC4, FBP1, ARHGAP27, ITIH5, CXCL16, PRSS36, ARHGAP45, SIRPA, TLR5, IGSF6, MTSS1, GUSB, ADORA3, RNF130, AIF1, EDA,
SEMA3G, SIGLEC9, CD300LB, LCP1, SELENOP, PTPN18, IQSEC1, HLA-DRB1, RBM47, A2M, MT-CO1, TPP1, TIPE2, ITGAX, ARL11, TLR1, CD53, ARHGAP4, LILRB1, FLI1, GPNMB, FAM78A, HSPA7, P2RY14, CTSZ,
FCGBP, TLR8, EMILIN2, TNFAIP2, GSAP, MFNG, CCL18, CD33, LGMN, RRAGD, LITAF, HLA-DQB1, TMEM150B, SNX1, RNF135, HLA-DOA, VAMP8, PPT1, IL18BP, TEC, CYRIA, GGA2, LPAR5, DNAAF9, IKBKB,
LCP2, CBX7, PHYKPL, CREG1, LGALS9, TDRD6, F13A1, PILRA, FCGR3A, CD37, BLNK, GPR34, VSIG4, RIPK3, HCK, MAN2A2, RBPMS, PPM1L, ABLIM1, GPRIN3, TREM2, AOAH, ANGPTL2, HLA-E, GALNT16,
LHX6, DOK3, STAT5B, SLA, ABCC5, OLFM1, PMP22, PLA2G7, NFAM1, FTL, IL1RN, WDR91, MPEG1, ST6GAL1, MS4A4E, LIPA, MAPT, INHBB, CLU, MCTP1, F11R, PSAP, CPM, NLRP3, DENND4B,
KCNJ5-AS1, TENT4A, SYNPO, SIDT2, PSTPIP1, FHL1, TSHZ2, ITPKB, PIK3CG, CYP26B1, NAGK, DCSTAMP, CD72, CCRL2, RASL12, APLP2, CDH23, RGL1, SCARF1, CCR5, KLF11, MMRN2, SLC26A11, RGS1, FLT3,
SHE, TMEM132C, CELF2, KCNJ1, CLEC4A, ARHGDIB, CAB39, PGM5, SAMSN1, ABCG2, SLC29A3, N4BP2L1, WAS, LYZ, WASF2, PTPRO, TMEM37, TIFAB, CD34, THEMIS2, RASSF3, SLAMF9, LYL1, TRPM2, FHL5
